Gene set: increased extraneuronal autofluorescent lipopigment
Species: Homo sapiens
Database: Harmonizome dataset HPO Gene-Disease Associations
Description: Lipofuscin, a generic term applied to autofluorescent lipopigment, is a mixture of protein and lipid that accumulates in most aging cells, particularly those involved in high lipid turnover (e.g., the adrenal medulla) or phagocytosis of other cell types (e g., the retinal pigment epithelium or RPE; macrophage). This term pertains if there is an increase in the extraneuronal accumulation of lipofuscin (also known as autofluorescent lipoprotein) more than expected for the age of the patient. (Human Phenotype Ontology, HP_0003463)
Link: http://compbio.charite.de/hpoweb/showterm?id=HP:0003463
Set type: phenotype
Association: gene-phenotype associations by mapping disease genes to disease phenotypes
Measurement: association by data aggregation

Genes (2):
TPP1, CLN3
